neural plate border
Danio rerio, FishEnrichr library Anatomy GeneRIF

Set type: genes linked to the term through PubMed papers that mention both

Genes (17):
- akt1 (AKT serine/threonine kinase 1)
- bmper (BMP binding endothelial regulator)
- foxd3 (forkhead box D3)
- lgr4 (leucine rich repeat containing G protein-coupled receptor 4)
- lgr6 (leucine rich repeat containing G protein-coupled receptor 6)
- lhx2b (LIM homeobox 2b)
- lhx9 (LIM homeobox 9)
- lrp5 (low density lipoprotein receptor-related protein 5)
- olig4 (oligodendrocyte transcription factor 4)
- pax3a (paired box 3a)
- prdm1a (PR domain containing 1a, with ZNF domain)
- snw1 (SNW domain containing 1)
- tcf7l1a (transcription factor 7 like 1a)
- tfap2a (transcription factor AP-2 alpha)
- zic2a (zic family member 2 (odd-paired homolog, Drosophila), a)
- zic2b (zic family member 2 (odd-paired homolog, Drosophila) b)
- zic3 (zic family member 3 heterotaxy 1 (odd-paired homolog, Drosophila))
